Organism: Homo sapiens
Source: miEAA, miRTarBase mature

microRNAs (40):
hsa-miR-29a-3p, hsa-miR-483-5p, hsa-miR-8058, hsa-miR-210-3p, hsa-miR-195-5p, hsa-miR-19a-3p, hsa-miR-432-5p, hsa-miR-4686, hsa-miR-1303, hsa-miR-218-5p, hsa-miR-197-3p, hsa-miR-16-5p, hsa-miR-124-3p, hsa-miR-29c-3p, hsa-miR-588, hsa-miR-330-3p, hsa-miR-4716-5p, hsa-miR-15a-5p, hsa-miR-92a-3p, hsa-miR-1269a, hsa-miR-497-5p, hsa-miR-2276-3p, hsa-miR-5009-5p, hsa-miR-548s, hsa-miR-6131,
hsa-miR-3187-3p, hsa-miR-4529-3p, hsa-miR-4435, hsa-miR-29b-3p, hsa-miR-6838-5p, hsa-miR-4772-3p, hsa-miR-4781-3p, hsa-miR-424-5p, hsa-miR-19b-3p, hsa-miR-15b-5p, hsa-miR-4755-3p, hsa-miR-1269b, hsa-miR-3663-5p, hsa-miR-3065-3p, hsa-miR-193b-5p

microRNA set: DENND6A
